Organism: Homo sapiens
Source: Enrichr library Rummagene signatures
Set type: gene sets mined from supplementary tables of open-access papers
Resource: https://rummagene.com/

Labelled up (450):
A2M, AAMP, ABCC3, ABI3BP, ACER3, ACLY, ACSL1, ACTB, ACTG1, ADAMTS1, ADAMTS4, ADAMTS5, AEBP1, AHCY, AIF1L, AKAP13, AKIP1, ALDH3B1, ANGPTL1, ANTXR2, ANXA1, APBB1IP, APBB2, APOC1, APOD,
APOE, APOL6, APRT, ARL4D, ARPC2, ARPC5, ARSJ, ASS1, ATP6V1E2, BACH1, BAG2, BAG3, BMP4, BRINP1, BSG, BTBD3, C1R, C1RL, C1S, C2, C3, CAB39L, CACNB2, CACNB3, CALD1,
CALR, CAPN2, CARD9, CATSPERZ, CAVIN1, CCDC80, CCL2, CD81, CDC42EP3, CDH13, CDH3, CEP126, CEP63, CEP83, CEPT1, CES1, CES1P1, CFAP221, CFAP300, CFB, CFD, CFI, CHRD, CLEC3B, CNN1,
CNTNAP1, CNTROB, COL12A1, COL4A1, COLEC11, CORO1C, COX7A1, CRADD, CRIP1, CSRP1, CST3, CTSB, CXCL13, CYB561A3, CYB5A, CYP4B1, DBI, DCN, DDX10, DDX21, DIAPH2, DIS3, DKK1, DLC1, DLGAP4,
DPYSL2, DUSP1, DUSP22, ECE2, EEF1B2, EFEMP1, EIF2B3, EIF4G1, ELOB, EMD, EML2, EMP1, EMP3, ENDOV, ENG, ETAA1, EXOSC5, FABP5, FABP5P3, FARS2, FARSA, FBLIM1, FBLN2, FBXO32, FCHO2,
FERMT2, FGF7, FHIT, FHL3, FKBP11, FLT3LG, FRA10AC1, FXYD1, FXYD5, FXYD7, GABRA2, GADD45B, GBP1, GBP2, GBP3, GFPT2, GGT5, GJA1, GJB1, GLB1L2, GLIPR1, GLRX2, GLS, GLUL, GNPNAT1,
GP1BB, GPATCH4, GPBAR1, GPRC5A, GRAMD1A, GRB2, GRIA3, GRINA, GRPEL1, GSTK1, GYPC, HAND2, HAS2, HEXD, HGF, HILPDA, HSD3B7, HSPA1A, HSPB1, HSPB2, HSPB6, ID2, IFI27, IFI27L1, IFI27L2,
IFRD1, IGF2, IGFBP2, IGFBP6, IL15, IL15RA, IL1B, IMMP2L, INPP4B, IREB2, IRF1, KAT5, KCNK4, KCNMB1, KICS2, KIRREL1, KLHDC2, KLK8, KRCC1, LAMA2, LAMB1, LARS2, LGI4, LIMA1, LIMS2,
LINS1, LITAF, LMCD1, LMOD1, LPCAT3, LRIF1, LSP1, LUC7L, LXN, LYPD3, LYSMD3, MAK16, MAMDC2, MAOB, MAP1A, MAP1LC3B, MAP1LC3B2, MAPRE2, MCFD2, ME3, METTL25, MGLL, MICAL1, MNDA, MRAS,
MSRB3, MTG2, MX1, MX2, MXRA8, MYBBP1A, MYH11, MYH9, MYLK, NAA10, NAMPT, NAPB, NAT10, NBN, NDUFV3, NIFK, NIP7, NLGN4X, NLGN4Y, NMI, NOAZFP, NOC3L, NOD1, NOL3, NOP16,
NOP2, NQO2, NR2F1, NRBF2, NUB1, NXT1, OMD, PALLD, PALMD, PAM16, PAPPA, PCYT1A, PDGFRA, PDGFRB, PDLIM1, PDLIM7, PHACTR2, PIGBOS1, PIGL, PIK3R1, PILRB, PLA2G2A, PLAC9, PLAUR, PLCXD3,
PLEKHA4, PLEKHH2, PLEKHO1, PLPP3, PNO1, PNRC1, PODNL1, POLR2L, POLR3G, PPAT, PPFIA2, PRELID1, PRLR, PROCR, PROK1, PRPS2, PSMB10, PSMB8, PSMB9, PSME1, PSME2, PTGDS, PTMS, PTN, PTPRE,
PTRH1, PUM3, PYGL, PYHIN1, RAC1, RALA, RALB, RAMP3, RARRES1, RASGRP2, RBFOX2, RBM19, RBP1, RDH12, REXO2, RFTN1, RGS16, RND3, RNF185, RPF2, RPH3AL, RPL12, RPL18A, RPL22L1, RPL27,
RPL29, RPL37, RPL38, RPL39, RPL8, RPL9, RPLP2, RPRM, RPS12, RPS18, RPS24, RPS26, RPS26P11, RPS3, RPS5, RPS6, RPS7, RSRP1, RTP4, RUFY1, S100A3, S100A8, S100A9, SAMD9L, SELENOK,
SEPTIN5, SERPINA3, SERPINE1, SERPINF1, SFT2D1, SFXN2, SFXN3, SH3GLB1, SH3KBP1, SIRT4, SLC25A19, SLC25A32, SLC2A14, SLC2A3, SLC31A2, SLC37A3, SLC38A2, SLC38A6, SLU7, SLX4IP, SNAI2, SORBS3, SPRYD3, SPTSSA, SRGN,
SSR4, ST6GALNAC2, ST6GALNAC5, STAM2, STAR, STARD5, STAT3, STAT6, SULF1, SVIL, SYNPO2, TAF3, TAP1, TAPBPL, TCEAL1, TCEAL3, TCEAL5, TENT5A, TFPI, TGM2, THAP7, TIMP3, TLR4, TM9SF2, TMEM120A,
TMEM165, TMEM37, TMEM45A, TMEM50B, TNFRSF1A, TNXA, TNXB, TOB1, TOR1AIP1, TPD52L2, TPM4, TPP1, TPT1, TPT1P8, TRAPPC6B, TRIM21, TRIM25, TRIP10, TRMT1, TRMT10C, TRPC4, TSSC4, TTC27, TTPAL, TXNRD1,
TYW3, UAP1, UBE2L6, UBE2Q2, UBXN6, UGP2, USP15, USP33, UTP18, UTP23, VAMP5, VPS13C, VPS13D, VPS37A, VTN, WDR4, WDR43, WIPF1, YWHAQ, ZC3H14, ZEB1, ZFC3H1, ZNF202, ZNF48, ZNF593

Gene set: PMC9632455-hoac043 Supplementary st3.xlsx-Up-regulated genes-Unnamed 5
Study: PMC9632455
